regulation of amyloid-beta clearance
Sus scrofa, Gene Ontology annotations

Any process that modulates the frequency, rate or extent of amyloid-beta clearance.

Identifier: GO:1900221
Synonyms: regulation of beta-amyloid clearance
Parent terms: is a regulation of multicellular organismal process
Regulates: regulates amyloid-beta clearance
Child terms with annotated genes: negative regulation of amyloid-beta clearance (4); positive regulation of amyloid-beta clearance (2)
Aspect: biological process
Evidence codes: IEA electronic annotation

Genes annotated directly (2):
- APOE (apolipoprotein E): involved in, IEA
- CLU (clusterin): involved in, IEA

Further genes annotated to more specific terms (5):
LRPAP1, HMGCR, TREM2, TNF, SREBF2
